low-density lipoprotein particle remodeling (GO:0034374)
Homo sapiens, miEAA, GO Annotations indirect mature

microRNAs (115):
- hsa-miR-1-3p
- hsa-miR-124-3p
- hsa-miR-1247-3p
- hsa-miR-1248
- hsa-miR-128-3p
- hsa-miR-129-5p
- hsa-miR-1324
- hsa-miR-148b-3p
- hsa-miR-155-5p
- hsa-miR-1827
- hsa-miR-1910-3p
- hsa-miR-1911-5p
- hsa-miR-1915-3p
- hsa-miR-192-3p
- hsa-miR-204-5p
- hsa-miR-211-5p
- hsa-miR-214-5p
- hsa-miR-219a-5p
- hsa-miR-219b-3p
- hsa-miR-2355-3p
- hsa-miR-2467-3p
- hsa-miR-26b-5p
- hsa-miR-302f
- hsa-miR-3123
- hsa-miR-3125
- hsa-miR-3176
- hsa-miR-3190-5p
- hsa-miR-323a-3p
- hsa-miR-335-5p
- hsa-miR-342-3p
- hsa-miR-34a-5p
- hsa-miR-3612
- hsa-miR-3664-3p
- hsa-miR-377-3p
- hsa-miR-3909
- hsa-miR-3916
- hsa-miR-3919
- hsa-miR-3922-3p
- hsa-miR-3929
- hsa-miR-410-3p
- hsa-miR-4282
- hsa-miR-4287
- hsa-miR-4433a-3p
- hsa-miR-4455
- hsa-miR-4478
- hsa-miR-4524b-3p
- hsa-miR-4635
- hsa-miR-4649-3p
- hsa-miR-4685-3p
- hsa-miR-4695-5p
- hsa-miR-4699-5p
- hsa-miR-4704-3p
- hsa-miR-4709-3p
- hsa-miR-4716-5p
- hsa-miR-4722-5p
- hsa-miR-4755-5p
- hsa-miR-4768-3p
- hsa-miR-4768-5p
- hsa-miR-4775
- hsa-miR-4780
- hsa-miR-4782-3p
- hsa-miR-4789-3p
- hsa-miR-485-5p
- hsa-miR-499b-5p
- hsa-miR-5000-5p
- hsa-miR-5006-3p
- hsa-miR-500b-3p
- hsa-miR-502-5p
- hsa-miR-5088-3p
- hsa-miR-510-5p
- hsa-miR-512-5p
- hsa-miR-548p
- hsa-miR-5571-5p
- hsa-miR-5589-3p
- hsa-miR-5690
- hsa-miR-5692a
- hsa-miR-590-3p
- hsa-miR-623
- hsa-miR-624-5p
- hsa-miR-650
- hsa-miR-6511a-5p
- hsa-miR-6514-3p
- hsa-miR-665
- hsa-miR-6729-3p
- hsa-miR-6734-3p
- hsa-miR-6749-3p
- hsa-miR-676-3p
- hsa-miR-6764-5p
- hsa-miR-6766-3p
- hsa-miR-6780b-3p
- hsa-miR-6784-3p
- hsa-miR-6808-5p
- hsa-miR-6811-3p
- hsa-miR-6817-3p
- hsa-miR-6833-3p
- hsa-miR-6847-5p
- hsa-miR-6852-3p
- hsa-miR-6859-5p
- hsa-miR-6862-3p
- hsa-miR-6869-5p
- hsa-miR-6873-3p
- hsa-miR-6884-5p
- hsa-miR-6893-5p
- hsa-miR-7110-3p
- hsa-miR-7113-5p
- hsa-miR-7151-5p
- hsa-miR-7160-5p
- hsa-miR-7702
- hsa-miR-7977
- hsa-miR-8485
- hsa-miR-874-5p
- hsa-miR-885-5p
- hsa-miR-891a-3p
- hsa-miR-922
- hsa-miR-940
